diplopia
Homo sapiens, Harmonizome dataset HPO Gene-Disease Associations

Diplopia is a condition in which a single object is perceived as two images, it is also known as double vision. (Human Phenotype Ontology, HP_0000651)

Link: http://compbio.charite.de/hpoweb/showterm?id=HP:0000651
Set type: phenotype
Association: gene-phenotype associations by mapping disease genes to disease phenotypes
Measurement: association by data aggregation

Genes (10):
- TGFB1 (transforming growth factor beta 1)
- SERPINI1 (serpin family I member 1)
- CACNA1A (calcium voltage-gated channel subunit alpha1 A)
- ATP1A2 (ATPase Na+/K+ transporting subunit alpha 2)
- ATXN3 (ataxin 3)
- MAPT (microtubule associated protein tau)
- SLC2A1 (solute carrier family 2 member 1)
- PRNP (prion protein (Kanno blood group))
- TPP1 (tripeptidyl peptidase 1)
- PTPN22 (protein tyrosine phosphatase non-receptor type 22)
